Organism: Sus scrofa
Source: Gene Ontology annotations
Aspect: molecular function
Evidence codes: IEA electronic annotation; ISS sequence or structural similarity

Genes annotated directly (2):
- GANC (glucosidase alpha, neutral C): enables, IEA
- GANAB (glucosidase II alpha subunit): enables, ISS

Further genes annotated to more specific terms (6):
- MGAM (maltase-glucoamylase)
- SI (sucrase-isomaltase)
- GAA (alpha glucosidase)
- MGAM2 (maltase-glucoamylase 2 (putative))
- MOGS (mannosyl-oligosaccharide glucosidase)
- AGL (amylo-alpha-1, 6-glucosidase, 4-alpha-glucanotransferase)

GO term: alpha-glucosidase activity
Catalysis of the hydrolysis of terminal, non-reducing alpha-linked alpha-D-glucose residue with release of alpha-D-glucose.
Identifier: GO:0090599
Parent terms: is a glucosidase activity
Child terms with annotated genes: amylo-alpha-1,6-glucosidase activity (1); glucan 1,4-alpha-glucosidase activity (5); alpha-1,4-glucosidase activity (5); Glc3Man9GlcNAc2 oligosaccharide glucosidase activity (1); oligo-1,6-glucosidase activity (1); sucrose alpha-glucosidase activity (1); glucan 1,3-alpha-glucosidase activity (1); glucan 1,6-alpha-glucosidase activity (1); Glc2Man9GlcNAc2 oligosaccharide glucosidase activity (1)
